Gene set: gsta1
Organism: Homo sapiens
Source: Harmonizome dataset GeneRIF Biological Term Annotations
Set type: biological term
Association: gene-biological term associations from literature-supported statements describing functions of genes
Measurement: association by literature curation
glutathione S-transferase alpha 1. Cytosolic and membrane-bound forms of glutathione S-transferase are encoded by two distinct supergene families. These enzymes function in the detoxification of electrophilic compounds, including carcinogens, therapeutic drugs, environmental toxins and products of oxidative stress, by conjugation with glutathione. The genes encoding these enzymes are known to be highly polymorphic. These genetic variations can change an individual's susceptibility to carcinogens and toxins as well as affect the toxicity and efficacy of some drugs. At present, eight distinct classes of the soluble cytoplasmic mammalian glutathione S-transferases have been identified: alpha, kappa, mu, omega, pi, sigma, theta and zeta. This gene encodes a glutathione S-tranferase belonging to the alpha class. The alpha class genes, located in a cluster mapped to chromosome 6, are the most abundantly expressed glutathione S-transferases in liver. In addition to metabolizing bilirubin and certain anti-cancer drugs in the liver, the alpha class of these enzymes exhibit glutathione peroxidase activity thereby protecting the cells from reactive oxygen species and the products of peroxidation. [provided by RefSeq, Jul 2008] (NCBI Entrez Gene Database, 2938)

Genes (18):
CYP39A1 IL10 NQO1 UGT1A1 XRCC1 HNF1A GSTA1 GSTA2 GSTP1 GSTO2 ERCC2 TGFB1 GSTM1 CYP3A4 RAD51 GSTT1 XRCC3 CYBA
